GO term: carboxyl- or carbamoyltransferase activity
Species: Nakaseomyces glabratus CBS 138
Database: Gene Ontology annotations
Description: Catalysis of the transfer of a carboxyl- or carbamoyl group from one compound (donor) to another (acceptor).
Identifier: GO:0016743
Synonyms: carboxyl- and carbamoyltransferase activity
Parent terms: is a transferase activity, transferring one-carbon groups
Child terms with annotated genes: ornithine carbamoyltransferase activity (1)
Aspect: molecular function
Evidence codes: IEA electronic annotation

Genes annotated directly (2):
- CAGL0I10791g: enables, IEA
- CAGL0L05676g: enables, IEA
